Organism: Homo sapiens
Source: Harmonizome
curated annotations of genes with molecular functions

AKR7A2 (phenanthrene-epoxide hydrolase activity; Catalysis of the reaction: a phenanthrene dioxide + H2O = a dihydrodiolphenanthrene. (Gene Ontology, GO_0019118))
AVP (vasopressin receptor binding; Interacting selectively and non-covalently with a vasopressin receptor. (Gene Ontology, GO_0031893))
WARS1, WARS2 (tryptophan-tRNA ligase activity; Catalysis of the reaction: ATP + L-tryptophan + tRNA(Trp) = AMP + diphosphate + L-tryptophanyl-tRNA(Trp). (Gene Ontology, GO_0004830))
B4GALT1 (lactose synthase activity; Catalysis of the reaction: UDP-galactose + D-glucose = UDP + lactose. (Gene Ontology, GO_0004461))
LARS1, QARS1 (glutamine-tRNA ligase activity; Catalysis of the reaction: ATP + L-glutamine + tRNA(Gln) = AMP + diphosphate + L-glutaminyl-tRNA(Gln). (Gene Ontology, GO_0004819))
SLC12A3, SLC5A5, SLC6A1 (monoatomic anion:sodium symporter activity; Catalysis of the transfer of a solute or solutes from one side of a membrane to the other according to the reaction: monovalent anion(out) + Na+(out) = monovalent anion(in) + Na+(in). (Gene Ontology, GO_0015373))
IL18BP, IL18R1 (interleukin-18 binding; Interacting selectively and non-covalently with interleukin-18. (Gene Ontology, GO_0042007))
MIOX (inositol oxygenase activity; Catalysis of the reaction: myo-inositol + O(2) = D-glucuronate + H(2)O + H(+). (Gene Ontology, GO_0050113))
MSH2, MSH3, MSH6 (guanine/thymine mispair binding; Interacting selectively and non-covalently with double-stranded DNA containing a G/T mispair. (Gene Ontology, GO_0032137))
FUOM (L-fucose mutarotase activity)
ST3GAL6 (beta-galactoside alpha-2,3-sialyltransferase activity; Catalysis of the transfer of sialyl residues alpha-2,3-linked to a beta galactosyl residue on the donor to form an alpha-2,3 linkage to a terminal beta galactosyl residue on the acceptor. (Gene Ontology, GO_0052798))
MINDY2, UBXN1 (K6-linked polyubiquitin modification-dependent protein binding; Interacting selectively and non-covalently and non-covalently with a polymer of ubiquitin formed by linkages between lysine residues at position 6 of the ubiquitin monomers. (Gene Ontology, GO_0071796))
PIGW (glucosaminyl-phosphatidylinositol O-acyltransferase activity)
GFER, QSOX1, QSOX2 (flavin-linked sulfhydryl oxidase activity; Catalysis of the formation of disulfide bridges. (Gene Ontology, GO_0016971))
ENPP7, SMPD1, SMPD2, SMPD3, SMPDL3A (sphingomyelin phosphodiesterase activity; Catalysis of the reaction: H(2)O + sphingomyelin = ceramide + choline phosphate + H(+). (Gene Ontology, GO_0004767))
IDO1, IDO2 (indoleamine 2,3-dioxygenase activity; Catalysis of the reaction: tryptophan + O2 = N-formylkynurenine. The product of the reaction depends on the substrate; D-tryptophan produces N-formyl-D-kynurenine, and L-tryptophan produces N-formyl-L-kynurenine. (Gene Ontology, GO_0033754))
CD4 (interleukin-16 binding)
ABCA3, MTTP, PITPNA, PITPNB, PLTP (phosphatidylcholine transfer activity)
MTRR, NDOR1, POR (NADPH-hemoprotein reductase activity; Catalysis of the reaction: NADPH + H+ + n oxidized hemoprotein = NADP+ + n reduced hemoprotein. (Gene Ontology, GO_0003958))
PEDS1 (plasmanylethanolamine desaturase activity)
KDSR (3-dehydrosphinganine reductase activity; Catalysis of the reaction: NADP(+) + sphinganine = 3-dehydrosphinganine + H(+) + NADPH. (Gene Ontology, GO_0047560))
CDO1 (nickel cation binding; Interacting selectively and non-covalently with nickel (Ni) cations. (Gene Ontology, GO_0016151))
CMPK2, DTYMK (thymidylate kinase activity; Catalysis of the reaction: ATP + thymidine 5'-phosphate = ADP + thymidine 5'-diphosphate. (Gene Ontology, GO_0004798))
SLC12A2, SLC12A9, SLC39A14, SLC5A5 (monoatomic anion:monoatomic cation symporter activity; Catalysis of the transfer of a solute or solutes from one side of a membrane to the other according to the reaction: anion(out) + cation(out) = anion(in) + cation(in). (Gene Ontology, GO_0015296))
FUCA1, FUCA2 (fucosidase activity; Catalysis of the hydrolysis of fucosyl compounds, substances containing a group derived from a cyclic form of fucose or a fucose derivative. (Gene Ontology, GO_0015928))
SLC45A1, SLC45A2 (hexose:proton symporter activity)
NADSYN1 (NAD+ synthase (glutamine-hydrolyzing) activity; Catalysis of the reaction: ATP + deamido-NAD+ + L-glutamine + H2O = AMP + diphosphate + NAD+ + L-glutamate. (Gene Ontology, GO_0003952))
OLAH (acyl-[acyl-carrier-protein] hydrolase activity; Catalysis of the reaction: acyl-[acyl-carrier protein] + H2O = [acyl-carrier protein] + a fatty acid. (Gene Ontology, GO_0016297))
NAPEPLD (N-acylphosphatidylethanolamine-specific phospholipase D activity; Catalysis of the release of N-acylethanolamine from N-acyl-phosphatidylethanolamine (NAPE) to generate N-acylethanolamine (NAE). (Gene Ontology, GO_0070290))
HEXIM1, NOL9 (polynucleotide 5'-hydroxyl-kinase activity; Catalysis of the reaction: NTP + 5'-dephosphopolynucleotide = NDP + 5'-phosphopolynucleotide. The polynucleotide may be DNA or RNA. (Gene Ontology, GO_0051731))

Collection: GO Molecular Function Annotations 2023
